# PHENOTHIAZINE

Organism: Homo sapiens
Source: DSigDB
Evidence: ChEMBL activity

Targets (8):
- ALOX12 (arachidonate 12-lipoxygenase, 12S type): Potency 14125.4 nM
- ALOX15 (arachidonate 15-lipoxygenase): Potency 6309.6 nM
- ALOX15B (arachidonate 15-lipoxygenase type B): Potency 5011.9 nM
- BAZ2B (bromodomain adjacent to zinc finger domain 2B): Potency 12589.3 nM
- EHMT2 (euchromatic histone lysine methyltransferase 2): Potency 12589.3 nM; Potency 31622.8 nM
- GAA (alpha glucosidase): Potency 17782.8 nM
- MAPT (microtubule associated protein tau): Potency 15848.9 nM
- NOX1 (NADPH oxidase 1): IC50 368.7 nM; IC50 349.0 nM
